Organism: Homo sapiens
Source: ChEA3 tissue library, skin
Content: genes co-expressed with the factor in samples of this tissue

Co-expressed genes (300):
IYD, TRIM73, FRRS1L, F2RL3, ZNF674, CDC20B, MRPS17P1, SLC26A8, ZNF169, CLEC3A, ABHD1, SULT2A1, SCIMP, AC110926.4, IZUMO2, SPIB, RP11-111M22.2, TCF23, ADGRD2, POLN, CTRC, ATP1A4, HAMP, SNX22, TMEM213,
AC156455.2, DFFB, IL12RB1, ASB18, NMUR1, AGXT, NMNAT1, RP11-586D19.1, ZNF383, YWHAQP5, C5AR2, RP11-307A17.2, VENTXP4, KIF6, SLAMF6, IZUMO1, PSPN, LPO, LGSN, TMEM145, TSLIG3C, DACT3, DIRAS2, ZNF785, KCNA7,
AP006285.1, AP006285.2, KCTD19, TPTE2P2, RP11-624J6.2, SVOP, RP11-566K19.12, CTCFL, NPFFR1, PDCD6IPP2, MDS2, NLRP12, CEACAM22P, MEFV, GALR1, TTC16, TMEM105, CYP1A2, ZNF382, LILRA6, HCAR1, MORN3, CLNK, RPS6P20, TMEM266,
MYT1L, C2orf81, CTD-2521M24.4, ZNF713, AC111200.2, CA5A, GRM6, KCNK3, ACTG1P9, BCL2L15, ZNF554, FCAR, IAPP, PPP5D1P, PDZD7, GEMIN6, OR51E2, RP11-124D2.7, LILRA2, SAG, NIBAN3, PABIR3, ZNF556, RP11-229P13.2, AC016712.1,
CATSPERG, RP11-44F14.1, USHBP1, AARD, PTGES3L, WDR31, ZBTB8B, AC005176.2, RP11-286N22.8, ATP6V0D2, RP11-809N15.3, HSCB, TERB1, PDE4C, LINC03042, AP4S1, NCMAP, RP11-270M14.1, AC009967.3, CFAP97D1, MTCO1P25, RP5-1198O20.5, KLF2P4, SLC28A2, TLCD3B,
RP11-153I24.5, PTCHD1, EXD1, ARL11, C6orf163, OR13I1P, FFAR4, RP11-551L14.4, SIDT1, PNLIPRP1, ACBD7, MYCBPAP, TLR10, LRRC74B, SLC52A1, CTD-2554C21.2, C8orf34, PLA2G2C, SLC14A2, C1orf167, LY9, A1BG, ACOXL, RP1-217P22.2, CD22,
RP11-583F2.1, PKD1L2, CCDC142, RP11-339B9.1, CYP17A1, MOBP, ZNF843, MTND4P30, FLJ42102, RP11-169L17.3, KRTAP9-6, MSANTD1, MRLN, ENPP6, FAM227A, ADARB2, SV2C, NPAP1, KLB, RASGRP3, TBC1D27P, LILRB1, LRRD1, C2orf92, BNIP3P28,
TMEM78, FFAR2, AC074019.2, MTFMT, ZIM3, CTC-281F24.3, WDR17, RP11-347C12.3, FGD5P1, FAM153CP, ZNF396, CYP3A43, CCDC198, SLC13A5, NUGGC, STMND1, RHEX, RP1L1, CFAP74, NAP1L6P, VSIG1, FBXW12, OLA1P3, TAS2R4, SCN3B,
MILR1, WDR97, CCDC62, RP11-15G8.1, ANGPT4, SRARP, SPACA6, SLC11A1, RP11-346I3.2, CTB-134H23.3, SLC47A1, PLEKHD1, FRMPD3, ABCC6, ZNF793, PRR19, RHBG, SPATA31C1, AL354828.1, SLC12A3, RP11-483G21.3, NIM1K, BIVM, SPMIP5, RP11-77H9.1,
HMGB1P8, MSH5, SLIRP-OT1, ZNF620, IGHVII-20-3, PNLIPP1, SFXN2, NGDN, ARHGAP42P5, FTLP6, OTUD6A, SLC36A2, NWD1, ZNF283, ST18, ZNF774, TNFSF14, CAPS, CDH17, RP5-1000K24.2, AGBL4, CPAMD8, SEPTIN14, KIR3DX1, RP11-114G11.3,
TSEN2, ZNF844, DHODH, HMGB1P39, DNAJC5B, DGKB, GP2, AC073065.3, SLC27A5, CEP112, C5AR1, OSGEP, RP11-58E21.1, RHOH, AC144530.1, PRSS40A, PCDHGA6, PRAM1, RP11-648O15.1, LINC02210, UNGP1, GOLGA6L22, CCDC27, GSTT4, ELOCP33,
ABCB9, GUSBP2, PRR27, RP11-1016B18.1, CATSPERB, SIGLEC8, MINAR2, BCAS4, CHRNB4, LRTOMT, GTF2IRD2, SEC14L4, GDF5-AS1, CLEC4C, ZNF835, BEND2, CATIP, CRX, RPLP0P2, RP11-617J18.1, ST8SIA5, MAP4K1, LAIR1, FBXW10, ZNF726

Transcription factor: ZNF619 (zinc finger protein 619)
